# protein-containing complex disassembly (GO:0032984)

Organism: Mus musculus
Source: miEAA, GO Annotations indirect mature

microRNAs (42):
mmu-miR-3082-5p, mmu-miR-466k, mmu-miR-539-5p, mmu-miR-329-3p, mmu-miR-7018-3p, mmu-miR-1195, mmu-miR-1894-3p, mmu-miR-669c-3p, mmu-miR-466f-3p, mmu-miR-3089-5p, mmu-miR-1843b-5p, mmu-miR-362-3p, mmu-miR-221-3p, mmu-miR-17-5p, mmu-miR-139-5p, mmu-miR-804, mmu-miR-34b-5p, mmu-miR-7068-3p, mmu-miR-223-3p, mmu-miR-149-5p, mmu-miR-466l-5p, mmu-miR-759, mmu-miR-541-5p, mmu-miR-340-5p, mmu-miR-466i-5p,
mmu-miR-181a-5p, mmu-miR-665-3p, mmu-miR-764-3p, mmu-miR-382-5p, mmu-miR-466i-3p, mmu-miR-5135, mmu-miR-30e-5p, mmu-miR-466d-5p, mmu-miR-467f, mmu-miR-758-3p, mmu-miR-466q, mmu-miR-425-5p, mmu-miR-26a-5p, mmu-miR-7023-3p, mmu-miR-362-5p, mmu-miR-3108-5p, mmu-miR-324-3p
